Organism: Homo sapiens
Source: Enrichr library ARCHS4 TFs Coexp
Set type: genes whose expression correlates most with the named gene across public RNA-seq samples
Resource: http://amp.pharm.mssm.edu/archs4

Genes (299):
ABL1, ACAP3, ACIN1, ACTN4, ADAM15, ADD1, AGRN, AKT1, AKT1S1, ANAPC2, ANKRD52, AP3D1, APH1A, APP, ARF3, ARFGAP1, ARHGAP35, ARHGDIA, ARHGEF11, ARHGEF17, ASXL1, ATN1, ATP13A1, ATP1A1, ATP2A2,
ATXN2L, ATXN7L3, BAG6, BAZ2A, BCAR1, BCL9L, BLTP2, BTBD2, CAPN15, CAPNS1, CARM1, CCAR2, CDC42BPB, CDC42EP1, CDK16, CELSR2, CENPB, CEP170B, CHD3, CHERP, CHMP4B, CHPF, CIC, CIZ1, CLCN7,
CLPTM1, CLUH, CNOT12, CNOT3, CPSF1, CPSF7, CSNK1D, CUEDC1, CUL7, DAB2IP, DAG1, DAZAP1, DDR1, DDX42, DHX38, DLGAP4, DLST, DMPK, DNM2, DOT1L, DVL1, EDC4, EEF2, EIF4G1, ERF,
ERGIC1, EXOC7, FAM168B, FASN, FBRS, FBRSL1, FBXL19, FGFRL1, FKBP10, FOXP4, FUS, FZR1, GAA, GALNT2, GANAB, GBF1, GCN1, GIT1, GLYR1, GNB1, GNB2, GPC1, GRINA, GSE1, GTF3C1,
HCFC1, HDGF, HDLBP, HNRNPL, HNRNPUL1, HNRNPUL2, HNRNPUL2-BSCL2, HUWE1, HYOU1, ILF3, INF2, INTS1, ITPR3, JUP, KDM5C, KHSRP, KMT2B, KMT2D, LAMA5, LAMB2, LARP1, LASP1, LDB1, LENG8, LLGL1,
LMNB2, LTBP3, LZTS2, MAML1, MAP4, MAP7D1, MAPK8IP3, MAPKAPK2, MAST2, MAZ, MBD6, MED12, MED15, MEGF8, MGAT4B, MINK1, MLLT1, MOGS, MPRIP, MTA1, MTCL2, MTSS2, MYO1C, NACC1, NCOR2,
NDOR1, NDST1, NELFB, NEURL4, NFE2L1, NFIC, NHSL3, NLGN2, NOMO1, NOMO2, NOP9, NPLOC4, NUCB1, NUMA1, P4HB, PBX2, PCNX3, PFKL, PIEZO1, PIK3R2, PIP5K1C, PKD1P1, PLCG1, PLOD1, PLXNA1,
PLXNB1, PLXNB2, POFUT2, POM121, POM121C, PPP1R12C, PPP1R9B, PPP6R1, PRKACA, PRKCSH, PRPF19, PRPF8, PRR12, PRRC2A, PRRC2B, PSMD3, PTBP1, PTMS, PTOV1, PTPA, PTPN23, PTPRS, RAB11FIP3, RAB1B, RAB5B,
RAB5C, RABL6, RAD23B, RAI1, REPIN1, REXO1, RHBDF1, RHOT2, RIPOR1, RNF40, RP11-1212A22.1, RP11-958N24.1, RRBP1, RUSF1, SBF1, SCAF1, SCRIB, SCYL1, SDF4, SEC16A, SEC24C, SEC61A1, SELENON, SENP3, SEPTIN9,
SETD1A, SF1, SH3GLB2, SH3PXD2A, SIN3B, SKI, SLC2A4RG, SLC39A7, SLC4A2, SMARCD1, SMG5, SMPD4, SNRNP200, SNRNP70, SRCAP, SREBF1, SREBF2, SRF, SRRM2, SRRT, STRN4, SUPT5H, SUPT6H, SYMPK, SYNGAP1,
SZRD1, TAF15, TAF1C, TAOK2, TBC1D16, TBC1D9B, TEX261, TFE3, TIMP2, TM9SF4, TMEM132A, TMEM184B, TMEM214, TMEM259, TMEM63B, TMEM94, TNPO2, TNRC18, TRAF7, TRIM28, TRRAP, TSC2, TTYH3, U2AF2, UBA1,
UBAP2L, UBQLN4, UBTF, ULK1, UPF1, USF2, USP19, VARS1, WDR6, WIZ, XAB2, YKT6, ZBTB12, ZC3H7B, ZDHHC8, ZFAND3, ZMIZ2, ZNF316, ZNF512B, ZNF598, ZNF664, ZNF768, ZNF865, ZSWIM8

Gene list: DVL3 human tf ARCHS4 coexpression
